plastid inner membrane
Homo sapiens, Harmonizome dataset COMPARTMENTS Text-mining Protein Localization Evidence Scores

The inner, i.e. lumen-facing, lipid bilayer of the plastid envelope; also faces the plastid stroma. (Gene Ontology, GO_0009528)

Set type: cellular component
Association: protein-cellular component associations from automated text-mining of biomedical literature
Measurement: association by text-mining

Genes (23):
TIMM22 KCNB1 NOC2L RHBDL1 GZMK TIMM17A EN1 A4GALT TNNT2 CHCHD4 DECR1 TNNI3 TIMM23 GFER TNFSF13B KCNMA1 MDH2 MGAM MDH1 CALM3 CALM2 CALM1 DNAH8
